# negative regulation of helicase activity (GO:0051097)

Organism: Rattus norvegicus
Source: miEAA, GO Annotations indirect mature

microRNAs (6):
- rno-miR-138-5p
- rno-miR-140-5p
- rno-miR-200a-3p
- rno-miR-34a-5p
- rno-miR-93-5p
- rno-miR-9a-5p
